endocardial cushion morphogenesis
Bos taurus, Gene Ontology annotations

The process in which the anatomical structure of the endocardial cushion is generated and organized. The endocardial cushion is a specialized region of mesenchymal cells that will give rise to the heart septa and valves.

Identifier: GO:0003203
Parent terms: is a mesenchyme morphogenesis; part of heart morphogenesis; part of endocardial cushion development
Child terms with annotated genes: endocardial cushion formation (8); endocardial cushion fusion (1)
Aspect: biological process
Evidence codes: IEA electronic annotation

Genes annotated directly: involved in, IEA (8):
- ACVRL1 (activin A receptor like type 1)
- ADAMTS5 (ADAM metallopeptidase with thrombospondin type 1 motif 5)
- ENG (endoglin)
- HEYL (hes related family bHLH transcription factor with YRPW motif like)
- NOTCH1 (notch receptor 1)
- SMAD2 (SMAD family member 2)
- TBX2 (T-box transcription factor 2)
- TBX20 (T-box transcription factor 20)

Further genes annotated to more specific terms (5):
- NOG (noggin)
- GATA5 (GATA binding protein 5)
- BMP7 (bone morphogenetic protein 7)
- ROBO2 (roundabout guidance receptor 2)
- SNAI1 (snail family transcriptional repressor 1)
